Pathway: BIOCARTA_RNAPOL3_PATHWAY
Species: Rattus norvegicus
Database: MSigDB C2, Enrichment Map gene sets
Note: members projected from human orthologs

Genes (6):
Gtf3c5, Gtf3c1, Gtf3c3, Tbp, Gtf3c4, Ssb
